Dendritic cells, Skin
Mus musculus, singleCellBase

Subtypes: Monocyte-derived dendritic cells
Papers: Successful Anti-PD-1 Cancer Immunotherapy Requires T Cell-Dendritic Cell Crosstalk Involving the Cytokines IFN-g and IL-12 | Fcmr regulates mononuclear phagocyte control of anti-tumor immunity | Treg cells promote the SREBP1-dependent metabolic fitness of tumor-promoting macrophages via repression of CD8+ T cell- derived interferon-gamma | Siah2 control of T-regulatory cells limits anti-tumor immunity | Phagocytosis of Wnt inhibitor SFRP4 by late wound macrophages drives chronic Wnt activity for fibrotic skin healing
Tissue: Skin

Markers, PMID 30552023 (4):
- Flt3 (FMS-like tyrosine kinase 3)
- Batf3 (basic leucine zipper transcription factor, ATF-like 3)
- Zbtb46 (zinc finger and BTB domain containing 46)
- H2-DMb2 (histocompatibility 2, class II, locus Mb2)

Markers, PMID 30552023 (4):
- Batf3 (basic leucine zipper transcription factor, ATF-like 3)
- Flt3 (FMS-like tyrosine kinase 3)
- H2-DMb2 (histocompatibility 2, class II, locus Mb2)
- Zbtb46 (zinc finger and BTB domain containing 46)

Markers, PMID 31213601 (4):
Itgam, MHC II, Itgax, Ly6c1

Markers, PMID 31350177 (1):
Itgax

Markers, PMID 31911617 (1):
- Itgax (integrin alpha X)

Markers, PMID 32219160 (3):
Cd209a, Cd209d, Itgax

Markers, PMID 32531238 (2):
Cd209a, Cd74
